Organism: Homo sapiens
Source: Harmonizome dataset GO Molecular Function Annotations 2023
Set type: molecular function
Association: gene-molecular function associations from curated gene annotations
Measurement: association by literature curation

Genes (32):
ABCC8, ABCC9, AQP1, HCN1, KCNA1, KCNA2, KCNC4, KCNF1, KCNG1, KCNK1, KCNK10, KCNK16, KCNK17, KCNK3, KCNK4, KCNK5, KCNK7, KCNK9, KCNN4, KCNQ4, KCNU1, PKD2, SLC12A2, SLC12A4, SLC12A5,
SLC12A6, SLC12A7, SLC12A8, SLC12A9, TMEM175, TMEM38A, TMEM38B

Gene list: potassium ion transmembrane transporter activity
Catalysis of the transfer of potassium ions (K+) from one side of a membrane to the other. (Gene Ontology, GO_0015079)
Link: http://amigo.geneontology.org/amigo/term/GO:0015079
